Pathological accumulation of air in tissues
Homo sapiens, DisGeNET, curated associations

UMLS: C0013990
Class: Pathologic Function

Associated genes (12):
- SERPINA1 (serpin family A member 1): score 0.40; CTD; 1 papers
- FBLN5 (fibulin 5): score 0.40; CTD; 1 papers
- ABCA3 (ATP binding cassette subfamily A member 3): score 0.30; CTD; 1 papers
- APOE (apolipoprotein E): score 0.30; CTD; 1 papers
- CEBPA (CCAAT enhancer binding protein alpha): score 0.30; CTD; 1 papers
- NFE2L2 (NFE2 like bZIP transcription factor 2): score 0.30; CTD; 1 papers
- NOS2 (nitric oxide synthase 2): score 0.30; CTD; 1 papers
- PPP2R2A (protein phosphatase 2 regulatory subunit Balpha): score 0.30; CTD; 1 papers
- PPP2R2C (protein phosphatase 2 regulatory subunit Bgamma): score 0.30; CTD; 1 papers
- PPP2R5A (protein phosphatase 2 regulatory subunit B'alpha): score 0.30; CTD; 1 papers
- TP53 (tumor protein p53): score 0.30; CTD; 1 papers
- KL (klotho): score 0.30; CTD; 1 papers
